Organism: Mus musculus
Source: miEAA, miRTarBase mature

microRNAs (4):
- mmu-miR-3966
- mmu-miR-542-3p
- mmu-miR-124-3p
- mmu-miR-3064-3p

microRNA set: Plekhf2
